Set: Regulation of Tumor Necrosis Factor Superfamily Cytokine Production (GO:1903555)
Species: Homo sapiens
Database: Enrichr library GO Biological Process 2026
Set type: genes annotated to a Gene Ontology biological process
Resource: http://www.geneontology.org/

Genes (9):
- CD274 (CD274 molecule)
- CD47 (CD47 molecule)
- CX3CR1 (C-X3-C motif chemokine receptor 1)
- FOXP1 (forkhead box P1)
- LTF (lactotransferrin)
- MAPKAPK2 (MAPK activated protein kinase 2)
- PARK7 (Parkinsonism associated deglycase)
- SIRPA (signal regulatory protein alpha)
- ZFP36 (ZFP36 zinc finger CCCH-type)
